Organism: Homo sapiens
Source: Gene Ontology annotations
Aspect: biological process
Evidence codes: ISS sequence or structural similarity; TAS traceable author statement

Genes annotated directly (2):
- CPA2 (carboxypeptidase A2): involved in, TAS PMID:2920728
- TCIRG1 (T cell immune regulator 1, ATPase H+ transporting V0 subunit a3): involved in, ISS

Further genes annotated to more specific terms (13):
CLN3 CST7 CTSH GBA1 LAMP2 PLBD1 SMURF1 SMURF2 SORL1 TPP1 VMA12 VMA22 VPS13A

GO term: protein catabolic process in the vacuole
The chemical reactions and pathways resulting in the breakdown of a protein in the vacuole, usually by the action of vacuolar proteases.
Identifier: GO:0007039
Parent terms: is a protein catabolic process
Child terms with annotated genes: lysosomal protein catabolic process (13)
